Organism: Homo sapiens
Source: miEAA, miRWalk GO mature

microRNAs (19):
hsa-miR-26b-5p hsa-miR-93-5p hsa-miR-29b-3p hsa-miR-106b-3p hsa-miR-29a-3p hsa-miR-124-3p hsa-miR-331-3p hsa-miR-335-5p hsa-miR-148a-3p hsa-miR-877-3p hsa-miR-148b-3p hsa-miR-375-3p hsa-miR-1260b hsa-miR-369-5p hsa-miR-130b-3p hsa-let-7b-5p hsa-let-7e-5p hsa-miR-16-5p hsa-miR-29c-3p

microRNA set: GO0046498 s adenosylhomocysteine metabolic process
